LINC02529
Homo sapiens, Enrichr library lncHUB lncRNA Co-Expression

Set type: genes whose expression correlates most with the named gene across public RNA-seq samples
Resource: https://amp.pharm.mssm.edu/lnchub/

Genes (100):
PRR20A, PRR20E, PHC2, PLXDC1, PLCG1, ITM2A, HHIPL1, ART3, HTRA1, PCDH18, FRMD4A, OLFML2B, GAS1, DCHS1, SRPX2, CHRNA1, P3H1, LAMA2, CHSY1, THY1, APOD, TRIL, PRR20B, PDE7B, MRC2,
LHX6, ADAMTS10, MTRES1, CDH19, KCTD8, SPRY4, ADGRF2P, FBXO39, SPRY2, DENND2A, PRR20C, BMP8B, CALHM5, VASH1, BOC, FAM20C, EFEMP2, GAS2, SMIM17, JAM3, RHOJ, OLFML3, PPEF1, FBXO24, SPARC,
SERPINH1, FKBP7, ZNF521, MEOX1, TSPAN11, CMTM3, PRSS35, PCOLCE, MEOX2, GPX8, LOXL2, PLOD1, PRR20D, LHFPL6, PXYLP1, SIM1, AZIN2, LEUTX, LRRC17, DCAF12L2, TNMD, CPXM1, VIT, COL6A1, TGFB3,
SCX, ADAMTS9, TRO, EBF2, THBS4, COL6A2, TGFB2, MFAP2, COL25A1, CNPY4, RXFP2, LHX8, LPAR1, ADAMTS7, GPX7, KLHL22, ABCA8, TREH, OR5AS1, BGN, KIAA1755, ODAD2, ALX3, HLX, CNN3
